microRNA set: CCDC196
Species: Homo sapiens
Database: miEAA, miRTarBase mature

microRNAs (1):
hsa-miR-335-5p
